Set: Hematocrit
Species: Homo sapiens
Database: Enrichr library PhenGenI Association 2021
Set type: genes mapped to variants associated with a trait
Resource: https://www.ncbi.nlm.nih.gov/gap/phegeni

Genes (292):
C6orf118, PHTF2, GRHL1, CSMD1, HTR1A, PRPS1P1, RPS15AP14, TUBB8P10, LINC00861, SLC25A5P9, MTHFD2P6, MRPS36P3, ABO, TEAD4, GALNS, KIAA0087, MAP1B, MIR302F, ZPR1, SSTR1, HFE, TRIB1, GADD45G, BABAM2, CNOT4P1,
PES1P1, FADS1, RPL23AP81, PRICKLE2-AS3, MYB, FAM216B, STXBP6, TERF1P3, MIR7160, LINC00613, CASP3, MAGEF1, OR10J5, LOC100505736, ERG, DLGAP1, IL17A, NALF1, APOB, IFTAP, SERGEF, POLR1F, GRM8, GCKR, GPC6,
MEGF10, HAS2-AS1, PTBP2, TMPRSS2, CAAP1, LINC01194, MRPS6, RNA5SP404, PURPL, GPR31, DSC3, RPL22P7, ARHGAP16P, PRKAG2, NFKB1, RPL18P4, TP53TG1, CACNA1I, MAML3, AKR1B1P6, ATP6V1G1P7, RPS2P27, FLJ20712, SIK3, YEATS4,
RPL6P5, SNX10, UQCRFS1P3, PACRG, NRG4, ITPK1, ACMSD, INHBA-AS1, HPCAL1, PTPRD, PAWRP1, SUGP1, EPHB3, RPL31P39, UNC5CL, RPL30P9, BCL3, RNA5SP208, RERGL, MX1, NKAIN2, TAFA5, STARD13, TRPC6, CAMK1D,
LINC00649, SEMA5B, RNA5SP229, ISCA1P3, POC5, THEMIS3P, NRG1, ID4, MIR6072, UBA52P6, LINC00290, CARTPT, LINC01446, TCP10L2, ZCCHC8, FERD3L, CRNN, LCE5A, PALLD, FTH1P3, ST13P3, RNU7-2P, HSPA9P2, KIF2B, AGPAT4,
CSF3R, GLI3, CRNDE, ISCA1P1, LPL, RNU6ATAC2P, RFX8, RPL34P23, LINC00367, CELSR2, RNA5SP87, GARIN3P1, EML6, PLCXD2, MIR3130-2, PPEF2, MCM10, ACSM6, MIR297, HMGCR, LRFN2, RNA5SP173, CHN2, RPS15P6, MACROD2,
KERA, SOX5, LUM, SMARCA2, PLCXD3, HK1, FTO, APOC1, PITX2, OR10J4, CELF5, MIR548AX, EXT2, LY86, BAZ1B, PHACTR2, BTF3P7, NRBP1, MECOM, TFR2, ARIH2P1, PDGFRA, PLCG1, RPL18P8, CYP2C8,
RPL21P16, POLK, HERPUD1, CCR6, PLA2G4A, EIF4BP1, RPL7P45, PGR, KCNJ1, ACTL6B, ALX4, ADAMTS9, SLC30A3, RAG1, DMD, GPC6-AS2, KCNC2, LOC157273, CASC18, FRAS1, HNRNPA1P31, RNA5SP93, PRKCE, ENTHD1, MAT2B,
CAMKMT, LOC643339, TDRD15, LIPC, LPIN3, EXTL2P1, SNX29, BRAP, LOC400997, LINC00701, KCNJ5, GRB14, SLC4A1APP2, ATP2B1, ESRRB, LOC101928047, CFAP299, PTGS2, DMRTA1, MET, CACNA1C, MAP3K8, EIF2S2P7, HMGN1P17, IRX3,
TCP1P2, LINC00977, UNC93A, LINC00824, SLC17A3, DPP6, SPRY2, RNA5SP279, ADGRB3, RPS3AP9, TMPRSS6, RPL7AP56, ISCA1P6, DPYD, MIR3662, SLC17A1, SMIM19, GRIK4, PIK3C2G, RPS23P5, CMTM8, TCF7L2, CPO, GHR, SLC39A8,
TNFSF11, ZFHX3, ASB3, NACAP2, FNBP1P1, BTF3P9, IZUMO3, ABCA12, ATXN2, G6PD, ATXN7L3B, MSL3, MIR4431, RPS26P45, SUMO2P5, EPB41L2, CHRNB3, LOC101928694, HMGN2P6, NEDD1, TET3, FRS2, CETP, ACOXL, UNQ6494,
KIT, LOC339529, RPL21P119, SALL4P5, QKI, RANP7, WDR7, TTC6, RPL13AP24, CWC22, TUSC1, PNPT1P2, BSX, CERT1, LSP1P3, SURF6, LOC102724710
